# TOR signaling

Organism: Schizosaccharomyces pombe
Source: Gene Ontology annotations
Aspect: biological process
Evidence codes: IBA biological aspect of ancestor; IEA electronic annotation; ISO sequence orthology; NAS non-traceable author statement

The series of molecular signals mediated by TOR (Target of rapamycin) proteins, members of the phosphoinositide (PI) 3-kinase related kinase (PIKK) family that act as serine/threonine kinases in response to nutrient availability or growth factors.

Genes annotated directly (11):
- tap42 (TAP42-like family protein): involved in, IBA
- wat1 (TOR complex subunit Wat1): involved in, NAS PMID:18076573; IEA; IBA
- tip41 (TIP41 type 2a phosphatase regulator Tip41): involved in, IBA
- mip1 (WD repeat-containing protein): involved in, NAS PMID:18076573; IEA; IBA
- tor1 (TORC2 serine/threonine protein kinase Tor1): involved in, IEA
- tor2 (TORC1 serine/threonine protein kinase Tor2): involved in, NAS PMID:18076573; IEA
- tco89 (TORC1 subunit Tco89): involved in, NAS PMID:18076573; IEA
- oga1 (protein stm1): involved in, ISO
- ste20 (target of rapamycin complex 2 subunit ste20): involved in, IEA
- toc1 (Tor complex Tor2-interacting protein 1): involved in, NAS PMID:18076573
- ksp1 (serine/threonine protein kinase Ksp1): involved in, ISO

Complexes and other annotated entities (1):
- TORC1 serine/threonine protein kinase complex: involved in, NAS PMID:18076573

Further genes annotated to more specific terms (10):
- bit61 (Protor homolog, Bit61)
- lam1 (Ragulator-Rag complex subunit Lam1)
- sin1 (MAP kinase-interacting protein Sin1)
- psk1 (serine/threonine protein kinase S6K family Psk1)
- lam3 (Ragulator complex subunit Lam3)
- sck2 (serine/threonine protein kinase S6K family Sck2)
- sck1 (serine/threonine protein kinase S6K family Sck1)
- lam4 (Ragulator-Rag complex subunit Lam4)
- lam2 (guanyl-nucleotide exchange factor Lam2)
- bit2 (HbrB family protein involved in TOR signaling Bit2)

Identifier: GO:0031929
Synonyms: target of rapamycin signaling pathway; target of rapamycin signalling pathway; TOR signal transduction; TOR signaling pathway; TOR signalling pathway
Parent terms: is a intracellular signal transduction
Child terms with annotated genes: TORC1 signaling (12); TORC2 signaling (7)
